Organism: Homo sapiens
Source: Harmonizome dataset Pathway Commons Protein-Protein Interactions
Set type: interacting protein
Association: protein-protein associations from low-throughput or high-throughput protein-protein interaction data
Measurement: association by data aggregation

Genes (225):
ACTL6A, ADNP, AHDC1, AKR1C3, ANKRD24, ANXA1, ANXA7, APLP1, ARL3, ATE1, ATF3, ATP1B1, AURKB, BARD1, BCL7A, BMI1, BOC, BRD7, BRMS1, CALR, CBX1, CBX3, CBX5, CCDC106, CDC42,
CDCA8, CDKN1A, CDKN2C, CEP126, CETN3, CHAF1A, CHAF1B, CHAMP1, CHD3, CHD4, CHD5, CKMT2, COX17, CPE, CRADD, CRCT1, CRIPTO, DDIT4, DSN1, EHMT1, EHMT2, EIF6, ESR1, ETHE1, FAS,
FEZ1, FXR1, GADD45G, GC, GIT1, GPRASP2, GSTM4, H2AC7, H3-4, H4C6, HAP1, HLA-DQA1, HMGB1, HMOX2, HSPB1, HSPB3, HSPBP1, HSPE1, ID2, IMMT, INCENP, IPO8, KAT5, KAT7, KBTBD7,
KCNE3, KLHL20, KLK10, KPNA2, KPNA3, KPNA4, LAMA4, LAMTOR5, MAD2L1BP, MAP7D3, MAU2, MIS12, MLLT3, MNAT1, MOB4, MPHOSPH6, MRPS12, MRPS6, NACA, NARF, NIPBL, NOC2L, NR3C1, NRBP1, NRF1,
NSL1, PAEP, PAFAH1B3, PCDHA4, PDCD5, PFDN1, PFN1, PIAS4, PIN1, PLEKHA4, PMF1, PNP, POGZ, POLR2C, POLR3F, POTEE, PPARG, PPP2CA, PPP2CB, PPP2R5A, PPP2R5E, PQBP1, PRKACA, PRKDC, PRMT1,
PRR14, PSG9, PSMD11, PSMD2, PSPC1, RAB27A, RAP1B, RARA, RBBP4, RBBP7, RBM5, RCC1, RFC5, RHOH, RIT1, RLF, RNF10, RORA, RPA2, RPL26, RPL26L1, RPL37A, RPL5, RPLP1, RRM1,
S100A8, SAT1, SCAI, SELENBP1, SENP7, SERPINB9, SETDB1, SGO1, SMARCA2, SMARCA4, SMG6, SMN2, SNRPN, SNU13, SPG7, STX5, SULT1E1, SUMO2, SUPT4H1, SUV39H1, SUV39H2, SUZ12, TAF1D, TGIF1, THRB,
TIMM50, TK1, TRDMT1, TRIM28, TSC22D1, TSPAN6, UBC, UBE2V2, VIM, WDR62, WIZ, WWC1, XRCC6, ZFP1, ZFP82, ZMYM3, ZNF16, ZNF195, ZNF227, ZNF24, ZNF264, ZNF274, ZNF280D, ZNF283, ZNF302,
ZNF324, ZNF324B, ZNF45, ZNF460, ZNF462, ZNF483, ZNF518A, ZNF552, ZNF566, ZNF568, ZNF569, ZNF585A, ZNF585B, ZNF620, ZNF625, ZNF649, ZNF670, ZNF688, ZNF689, ZNF724, ZNF747, ZNF764, ZNF773, ZNF8, ZNF829

Gene list: LRIF1
ligand dependent nuclear receptor interacting factor 1.  (NCBI Entrez Gene Database, 55791)
Link: http://www.ncbi.nlm.nih.gov/gene/55791
